Organism: Danio rerio
Source: Alliance of Genome Resources curated wild-type expression
Aspect: zebrafish anatomy

Genes expressed here (32):
- foxp2 (forkhead box P2): (Larval:Protruding-mouth, RNA in situ) PMID:34650032; (Hatching:Long-pec, RNA in situ) PMID:34650032
- vasna (vasorin a): (Hatching:Pec-fin, RNA in situ) PMID:16125671; (Larval:Protruding-mouth, RNA in situ) PMID:16125671
- mb (myoglobin): (Larval:Day 5, RNA in situ) PMID:19378255; (Hatching:Long-pec, RNA in situ) PMID:19378255
- cntn1a (contactin 1a): (Larval:Day 5, RNA in situ) PMID:17425960
- gap43 (growth associated protein 43): (Hatching:Long-pec, RNA in situ) PMID:18599366
- dlg4b (discs large MAGUK scaffold protein 4b): (Hatching:Pec-fin, RNA in situ) PMID:15660367; (Larval:Protruding-mouth, RNA in situ) PMID:15660367
- celsr3 (cadherin, EGF LAG seven-pass G-type receptor 3): (Larval:Protruding-mouth, RNA in situ) PMID:35213071
- cdh11 (cadherin 11, type 2, OB-cadherin (osteoblast)): (Hatching:Long-pec, immunohistochemistry) PMID:22247003
- pdlim2 (PDZ and LIM domain 2 (mystique)): (Hatching:Long-pec, RNA in situ) PMID:17045553
- limk2 (LIM domain kinase 2): (Hatching:Long-pec, RNA in situ) PMID:17300993
- smim20 (small integral membrane protein 20): (Adult, RNA in situ) PMID:33385537
- rxfp3.2b (relaxin family peptide receptor 3.2b): (Larval:Day 4, RNA in situ) PMID:24147554
- plxna2 (plexin A2): (Hatching:Pec-fin, RNA in situ) PMID:29107805
- sema3e (sema domain, immunoglobulin domain (Ig), short basic domain, secreted, (semaphorin) 3E): (Pharyngula:Prim-25, RNA in situ) PMID:17879313; (Larval:Protruding-mouth, RNA in situ) PMID:19422817; 5 more
- zfhx3b (zinc finger homeobox 3b): (Larval:Protruding-mouth, RNA in situ) PMID:29718741
- disc1 (DISC1 scaffold protein): (Hatching:Long-pec, RNA in situ) PMID:21859895
- cdh2 (cadherin 2, type 1, N-cadherin (neuronal)): (Larval:Day 4, immunohistochemistry) PMID:12020083; (Hatching:Long-pec, immunohistochemistry) PMID:12020083
- fmnl3 (formin like 3): (Hatching:Long-pec, RNA in situ) PMID:23072729
- fmnl2a (formin like 2a): (Hatching:Long-pec, RNA in situ) PMID:23072729
- plxna1a (plexin A1a): (Larval:Protruding-mouth, RNA in situ) PMID:29107805
- cldnk (claudin k): (Larval:Day 4, immunohistochemistry) PMID:22020875
- siah2l (seven in absentia homolog 2 (Drosophila)-like): (Hatching:Long-pec, RNA in situ) PMID:12915316; (Larval:Protruding-mouth, RNA in situ) PMID:12915316
- abhd12 (abhydrolase domain containing 12, lysophospholipase): (Adult, RNA in situ) PMID:27890673
- limk1a (LIM domain kinase 1a): (Hatching:Long-pec, RNA in situ) PMID:17300993
- pdlim3a (PDZ and LIM domain 3a): (Hatching:Long-pec, RNA in situ) PMID:17045553
- pdlim1 (PDZ and LIM domain 1 (elfin)): (Hatching:Long-pec, RNA in situ) PMID:17045553
- celsr2 (cadherin, EGF LAG seven-pass G-type receptor 2): (Hatching:Long-pec, RNA in situ) PMID:35213071
- ikzf5 (IKAROS family zinc finger 5): (Larval:Protruding-mouth, RNA in situ) PMID:23499657
- pdlim4 (PDZ and LIM domain 4): (Hatching:Long-pec, RNA in situ) PMID:17045553
- cyp19a1b (cytochrome P450 family 19 subfamily A member 1b): (Juvenile:Days 45-89, immunohistochemistry) PMID:17937394; (Juvenile:Days 30-44, immunohistochemistry) PMID:17937394
- plxna4 (plexin A4): (Hatching:Pec-fin, RNA in situ) PMID:29107805
- mpz (myelin protein zero): (Adult, immunohistochemistry) PMID:21452240

Structure: optic chiasm
Decussation of cranial nerve II axons whereby the retinal axons cross the midline, projecting contralaterally through the optic tract.
Identifier: ZFA:0000556
Synonyms: chiasma opticum; optic commissure
Parent terms: is a diencephalic white matter
